Organism: Homo sapiens
Source: Harmonizome dataset GAD Gene-Disease Associations
Set type: disease
Association: gene-disease associations curated from genetic association studies
Measurement: genetic association by data aggregation from genome-wide association and other genetic association studies

Genes (17):
- ABCA1 (ATP binding cassette subfamily A member 1)
- ACE (angiotensin I converting enzyme)
- AGT (angiotensinogen)
- AGTR1 (angiotensin II receptor type 1)
- APOA1 (apolipoprotein A1)
- APOB (apolipoprotein B)
- APOE (apolipoprotein E)
- CYBA (cytochrome b-245 alpha chain)
- F13A1 (coagulation factor XIII A chain)
- F7 (coagulation factor VII)
- FGB (fibrinogen beta chain)
- IL6 (interleukin 6)
- ITGB3 (integrin subunit beta 3)
- LIPC (lipase C, hepatic type)
- LPL (lipoprotein lipase)
- NOS3 (nitric oxide synthase 3)
- PON1 (paraoxonase 1)

Set: angina pectoris; myocardial infarction; obesity; recurrence
disease cluster belonging to disease group cardiovascular (Genetic Association Database)
